HMA
Homo sapiens, Probes & Drugs

Targets (38):
- ADRA2A (adrenoceptor alpha 2A): allosteric modulator
- PHKA2 (phosphorylase kinase regulatory subunit alpha 2): biochemical pActivity 4.7
- KCNH2 (potassium voltage-gated channel subfamily H member 2): cellular pActivity 5.48
- THPO (thrombopoietin): biochemical pActivity 4.6
- ADRA2C (adrenoceptor alpha 2C): biochemical pActivity 5.28
- NPC1 (NPC intracellular cholesterol transporter 1): biochemical pActivity 5.55
- LMNA (lamin A/C): biochemical pActivity 5.35
- TP53 (tumor protein p53): biochemical pActivity 4.9
- FTL (ferritin light chain): biochemical pActivity 4.6
- SLC9A5 (solute carrier family 9 member A5): biochemical pActivity 6.43; cellular pActivity 6.12
- HRH1 (histamine receptor H1): biochemical pActivity 5.25
- CYP1A2 (cytochrome P450 family 1 subfamily A member 2): biochemical pActivity 6.0
- OPRM1 (opioid receptor mu 1): biochemical pActivity 7.21
- OPRD1 (opioid receptor delta 1): biochemical pActivity 6.0
- HTR2A (5-hydroxytryptamine receptor 2A): biochemical pActivity 6.4
- CHRM3 (cholinergic receptor muscarinic 3): biochemical pActivity 5.33
- NFO: biochemical pActivity 4.95
- MEN1 (menin 1): biochemical pActivity 4.8
- RAB9A (RAB9A, member RAS oncogene family): biochemical pActivity 5.35
- ADORA2B (adenosine A2b receptor): cellular pActivity 6.57
- CYP2D6 (cytochrome P450 family 2 subfamily D member 6 (gene/pseudogene)): biochemical pActivity 4.4
- TSHR (thyroid stimulating hormone receptor): biochemical pActivity 4.8
- GNRHR (gonadotropin releasing hormone receptor): allosteric modulator; biochemical pActivity 4.3
- SCN5A (sodium voltage-gated channel alpha subunit 5): cellular pActivity 4.52
- SLC9A1 (solute carrier family 9 member A1): biochemical pActivity 9.72; cellular pActivity 5.48
- PMP22 (peripheral myelin protein 22): biochemical pActivity 4.02
- SLC6A4 (solute carrier family 6 member 4): biochemical pActivity 5.1
- CHRM2 (cholinergic receptor muscarinic 2): biochemical pActivity 5.54
- SLC9A3 (solute carrier family 9 member A3): biochemical pActivity 5.62; cellular pActivity 5.62
- CHRM1 (cholinergic receptor muscarinic 1): biochemical pActivity 5.44
- PLAU (plasminogen activator, urokinase): biochemical pActivity 5.74
- KMT2A (lysine methyltransferase 2A): biochemical pActivity 4.8
- ALDH1A1 (aldehyde dehydrogenase 1 family member A1): biochemical pActivity 4.4
- ADORA2A (adenosine A2a receptor): biochemical pActivity 5.34; cellular pActivity 5.29
- ADORA1 (adenosine A1 receptor): biochemical pActivity 6.15
- CYP2C19 (cytochrome P450 family 2 subfamily C member 19): biochemical pActivity 5.3
- OPRK1 (opioid receptor kappa 1): biochemical pActivity 5.41
- ORAI1 (ORAI calcium release-activated calcium modulator 1): biochemical pActivity 7.27
